Organism: Rattus norvegicus
Source: Gene Ontology annotations
Aspect: biological process
Evidence codes: IEA electronic annotation; ISO sequence orthology; ISS sequence or structural similarity

Genes annotated directly (5):
- Per2 (period circadian regulator 2): involved in, ISS; ISO
- Tfdp1 (transcription factor Dp-1): involved in, ISO
- Trem2 (triggering receptor expressed on myeloid cells 2): involved in, ISO
- E2f1 (E2F transcription factor 1): involved in, ISS; IEA; ISO
- E2f3 (E2F transcription factor 3): involved in, ISO

Further genes annotated to more specific terms (1):
- Il4 (interleukin 4)

GO term: negative regulation of fat cell proliferation
Any process that stops or decreases the rate or extent of fat cell proliferation.
Identifier: GO:0070345
Synonyms: down regulation of fat cell proliferation; down-regulation of fat cell proliferation; downregulation of fat cell proliferation; negative regulation of adipocyte proliferation; negative regulation of adipose cell proliferation
Parent terms: is a negative regulation of cell population proliferation; is a regulation of fat cell proliferation
Regulates: negatively regulates fat cell proliferation
Child terms with annotated genes: negative regulation of white fat cell proliferation (1)
